postsynaptic membrane
Xenopus tropicalis, Gene Ontology annotations

A specialized area of membrane facing the presynaptic membrane on the tip of the nerve ending and separated from it by a minute cleft (the synaptic cleft). Neurotransmitters cross the synaptic cleft and transmit the signal to the postsynaptic membrane.

Identifier: GO:0045211
Synonyms: post-synaptic membrane
Parent terms: is a synaptic membrane; part of postsynapse
Child terms with annotated genes: postsynaptic specialization membrane (65)
Aspect: cellular component
Evidence codes: IBA biological aspect of ancestor; IEA electronic annotation

Genes annotated directly: located in, IEA (102):
grin2b, fmr1, LOC116411747, gabra2, nectin3, chrm5, utrn, chrna1.2, gabbr1, chrm2, chrna6, gabrb2, gria3, itgb3, grin1, lrrtm4, dag1, grid1, musk, htr3a, chrna9, rapsn, chrnb1, grik5l, grin3a,
gria2, chrna2, gabbr2, lrfn3, chrm1, chrm3, gabrb3, htr3a.2, LOC101735178, adgrl3, gabrg3, grin2c, asic1, glra2, LOC100496398, chrna1, lrrtm1, gpr158, grik2, gabrd, ank2, gabrg2, chrm4, glra3, tamalin,
grin2d, gabra3, pcdh8.2, chrnb3, gria1, grik4, gria4, gabra5, chrnb4, lrrtm3, LOC100487782, grik1, gabra1, chrna4, gpr179, chrna5, grid2, gabra6, gabrr3, clstn1, grik3, gabrb1, grik5, htr3ala, dmd.3,
clstn2, atad1, clstn3, LOC116410948, glra1, chrna10, igsf9b, gabrr1, chrne, htr3b, grin3b, tenm2, grin2a, pcdh8l, chrna3l, glrb, chrnd, grm1, dnaja3, chrng, LOC101731452, chrnb2, ank3, chrna7, faim2,
pcdh8, LOC100486148

Genes annotated directly: located in, IEA | is active in, IBA (7):
- gphn (gephyrin)
- kctd8 (potassium channel tetramerization domain containing 8)
- kctd16 (potassium channel tetramerization domain containing 16)
- kcnb1 (potassium channel, voltage gated Shab related subfamily B, member 1)
- rph3a (rabphilin 3A)
- kctd12 (potassium channel tetramerization domain containing 12)
- kcnd2 (potassium channel, voltage gated Shal related subfamily D, member 2)

Genes annotated directly: is active in, IBA (20):
- cspg5 (chondroitin sulfate proteoglycan 5)
- dagla (diacylglycerol lipase, alpha)
- dbn1 (drebrin 1)
- dbnl (drebrin like)
- kcnc1 (potassium channel, voltage gated Shaw related subfamily C, member 1)
- kcnc2 (potassium channel, voltage gated Shaw related subfamily C, member 2)
- kcnc4 (potassium channel, voltage gated Shaw related subfamily C, member 4)
- kcnd1 (potassium channel, voltage gated Shal related subfamily D, member 1)
- kcnd3 (potassium channel, voltage gated Shal related subfamily D, member 3)
- kcnma1 (potassium calcium-activated channel subfamily M alpha 1)
- lhfpl4 (LHFPL tetraspan subfamily member 4)
- LOC100497714 (potassium voltage-gated channel subfamily C member 1)
- LOC101734770 (mucin-2-like)
- nrp2 (neuropilin 2)
- prrt1 (proline rich transmembrane protein 1)
- shisa6 (shisa family member 6)
- shisa7 (shisa family member 7)
- shisa8 (shisa family member 8)
- shisa9 (shisa family member 9)
- XB5843935 (provisional ortholog of potassium channel tetramerization domain containing 12)

Genes annotated directly: colocalizes with, IBA (7):
- erbin (apurinic/apyrimidinic endodeoxyribonuclease 1)
- lrrc1 (leucine rich repeat containing 1)
- lrrc7 (leucine rich repeat containing 7)
- scrib (scribbled planar cell polarity protein)
- shank1 (SH3 and multiple ankyrin repeat domains 1)
- shank2 (SH3 and multiple ankyrin repeat domains 2)
- shank3 (SH3 and multiple ankyrin repeat domains 3)

Further genes annotated to more specific terms (42):
nlgn4x, cacng8, iqsec2, dlg2, lrrc4c, dlg4, lrrc4b, syndig1, ntm, elfn2, lingo1, lrrc4, grm5, cacng7, abhd17a, nhsl1, nlgn1, abhd17b, neto1, neto2, slitrk3, iqsec3, cacng3, iqsec1, gsg1l,
dedd2, abhd17c, adam22, cacng5, plppr4, lrfn2, elfn1, cacng2, cacna1c, atp2b2, dlg1, lin7c, sorcs2, cacng4, nlgn2, igsf21, slitrk1
